# Memory T(Tm) cell, Spleen, Colorectal Cancer

Organism: Homo sapiens
Source: CellMarker 2.0
Tissue: Spleen
Condition: Colorectal Cancer

Marker genes (1):
- PTPRC (protein tyrosine phosphatase receptor type C): experiment (PMID 31610266)

Papers: Single-cell transcriptome analysis reveals tumor immune microenvironment heterogenicity and granulocytes enrichment in colorectal cancer liver metastases. Cancer letters 2019 (PMID 31610266)
